Gene set: cellular transition metal ion homeostasis (GO:0046916)
Species: Saccharomyces cerevisiae
Database: YeastEnrichr library GO Biological Process 2018
Set type: genes annotated to a Gene Ontology biological process

Genes (66):
TMN3 SMF3 MMT1 NFS1 MTM1 CTH1 FRE3 SOD1 IZH1 ENB1 PMR1 HMX1 SMF1 MAC1 SIT1 FRE6 SMF2 COA6 YKE4 CUP2 ZRT3 GDT1 GRX4 CCC2 ATX1
FRE5 TMN2 MMT2 IZH4 ATM1 GGC1 OCT1 ARN1 MAM3 ISU1 COT1 EMP70 HAA1 SLF1 CCC1 VMA3 CTR2 FRE4 ZRC1 IZH2 GEF1 FRE2 ARN2 ERV1 ERG29
UTR1 YLR126C ATX2 FRE1 IZH3 SPF1 PER1 GRX3 GEX2 ICE2 PCA1 ISU2 GEX1 MSC2 ARH1 PIC2
